Organism: Homo sapiens
Source: ChEA3, ENCODE ChIP-seq library
Content: genes bound by the factor in one ENCODE ChIP-seq experiment

Putative targets (1837):
ARFGAP1, NCKAP5L, IL17RC, DHDH, PLXNA3, SMPD2, VTA1, PIK3R4, CMTM4, MIR935, NDUFS8, CLUHP3, MIR155HG, PTGDR, TRMT10B, KDM5B, ALG2, MIR4674, KIF2C, ANKRD10, URB1, CGAS, TGDS, PSMD6, UPK1B,
GATA4, EXOSC1, SHPRH, NAGPA, SPTSSA, LEO1, DENR, GTF2E2, B9D2, TTLL6, H1-3, RAB3D, SERAC1, FOSL1, TUBGCP4, HAPLN3, BNIP3, UNC5B, FBXW5, ZBTB10, GUSBP1, CNTNAP2, NUP85, DGKK, PLA2G12A,
FAM43A, ING3, ARFGAP3, CRB3, ZNF773, EXO5, TAF1C, LRWD1, FARSA, ZNF841, MTHFSD, LSM1, NDUFA11, ZNF48, DSTN, EIF5A2, THOC6, INTS5, RELL2, CCDC121, ATP9B, FSIP1, PLCD4, ATL3, RBP5,
SIRT6, PCNA-AS1, GSN, VPS25, PARP16, ANKFY1, PER1, PSMD12, SMYD3, ELP4, STRN, KLHL35, CCDC51, LTO1, TNFSF9, SURF6, SRFBP1, SELENOS, CXCL1, JDP2, MICU1, GDF15, CDCA7L, ERLIN2, TMEM145,
HIF1AN, ARFGAP2, TNFAIP8, STXBP2, NFKBID, TRAPPC4, CDH1, MINK1, ACOT1, SERPINE1, RABL3, POLR2F, ZNF718, GUSBP4, TMED1, ST3GAL3, ZC3HC1, VPS53, EIF2AK4, CNOT4, ZCCHC18, RAD21L1, CRBN, DOK1, ENTPD7,
PABIR3, SMG9, CTSC, SKA1, NUP107, TXNL4A, OCIAD2, METTL15, VIL1, HMGN5, HAUS6, EXOSC9, NDUFV2, ZNF506, SYNPO2, ANO10, PLEKHM1P1, SNAP25, MIX23, PDCL3, NOCT, LONP2, GGA2, RAD9A, MYLIP,
POMC, HASPIN, PTK2B, RPSA2, CHMP4B, OSBPL7, GPS1, DDA1, CLIC4, ZNF276, BCAN, CCT6A, C1GALT1, RBM8A, CRK, ARHGAP29, MFN1, ZNF552, R3HCC1, ABHD14A, GPC5, INTS8, SEPTIN7P2, SLC35G2, LARS1,
EIF3G, ZMYM4, PNPLA5, CYCS, ZFAND1, PEG10, CACNA1B, TOM1L2, HACD4, EBP, CAP2, ZNF503, GABRG1, SUN1, WDR83, XPO7, DPPA2, SLC6A6, NOD1, PGBD1, SMCR8, NOTCH2NLA, IDH3G, NBPF3, TOR1AIP2,
MT1G, NTF3, POU3F1, SLC37A2, ARRDC2, LY75-CD302, RBM27, PAFAH1B2, GSTCD, NDUFAF1, THAP2, PHF14, SLC30A6, KAT2A, PLEKHM3, TLL2, STK4, TMC6, FBXW8, RERE, GOLGA7, CEBPZ, IRX3, IGFBP4, SAMM50,
PLBD2, NUDT21, KHDRBS2, RPS6KB1, STK36, SCPEP1, MYL12B, CNDP2, PGAP2, TRMT10C, UBFD1, ZNF266, ZNF419, UBE3D, UHRF1, GSTT1, SLC5A6, PTPRF, CASTOR3P, SLC25A16, MLXIP, MKLN1, FASTKD5, ECH1, ZNF346,
PDCD7, ARHGDIA, LRATD1, SCAMP2, NDST2, TMEM44, UBE2E2, SNHG10, JPX, NDUFB7, RIBC2, RIT1, RPL27, PRMT1, ACADVL, MRPL47, SPRYD3, NTAQ1, CYB561D1, TDP2, STOM, CLEC16A, RPL35A, PF4, ZNF471,
PYCR2, WDR44, IFITM2, CYB5R5, KLHL31, ZNF226, ABHD10, RPRD1B, POP4, SCAMP5, NUDT17, KARS1, ZNF445, RNF223, FPGT-TNNI3K, CALCB, MAN2B1, ACOT4, CHSY1, NCAM1, DYNLT3, SMOC1, ZBTB26, ZNF211, ACAA2,
E2F7, TFIP11, USP36, RABGAP1, FGF14-IT1, TMEM150A, COL13A1, GCA, ZNF45, ACTN4, ZNF576, PEX3, PARK7, L3MBTL2, ZNF829, RNF185, MRC2, BOD1L1, LY75, BET1, UBR3, DIAPH2, EIF4EBP2, TIPIN, LRRC36,
CDK2, EIF3M, KIF4A, ACOX3, AGK, GNAL, SRSF12, NRCAM, METTL2A, UBALD1, ABHD13, SMYD4, PSMA3, KCTD6, DNTTIP1, MRPL10, MIR4523, CCDC160, CWC15, CHD4, RND1, BAK1, TAMALIN, VPS29, ADORA2B,
DLG3, ZNF461, PI4K2B, UBR1, RPS27L, DISP1, ABT1, GTSE1, ZDBF2, POM121C, TVP23B, IBTK, PJA1, INTS7, FNDC4, AHNAK2, CDC42SE1, MELK, GAA, MEGF10, ZNF396, PMVK, NUDCD1, ACP2, PPP1R13L,
PODXL2, USP44, SOD1, RPN2, PGAP6, COPB1, CC2D1B, ATP5PO, ESYT1, SDSL, PTENP1, DOLPP1, KLHL11, DYNLT2B, LIMS1, SSC4D, TRIM67, CAPZA1, TNNC1, SEC23IP, TESC, TMEM237, STX11, SKP1, NAT9,
IL17RA, TAMM41, TPRG1L, LAMP1, SLC43A1, TMEM79, CFAP36, PHKA1, ABCC5, PLK5, DCBLD1, H4C2, AACS, FANCM, FZD7, H3C7, LPAR1, NXF1, TBC1D8B, BDH2, KLHL28, ACOT11, CWC22, GDAP2, UPK3A,
DEPDC1, PLEKHA1, HHEX, METTL5, SCN9A, MTERF1, SIGIRR, PCCA, BRCA1, CREB3, ARFIP2, NECAP2, FBXO10, DNAH10, PIP4K2C, TRNAU1AP, SPAG5-AS1, CPD, ZNHIT3, RPS16, ISOC1, GPHA2, CSMD1, BDKRB2, RETREG3,
GNPTG, TOPBP1, ZNF335, RPE, CHPT1, ATP10D, CNTNAP5, SH2D3A, PTPN23, USP2, CYRIB, GGH, DESI2, GUCY1B1, SLC19A2, SLFN5, ZXDC, UCHL1, SLC12A7, NSMCE2, SNRNP40, C1RL, BICC1, BAG5, COG8,
BARD1, AP2A2, ZNF837, VSTM5, ZNF180, SLC26A2, GABRA3, OPA1, MAGT1, TRPC4AP, LRIG1, TMEM53, SNX16, INPPL1, SNAPC3, GPALPP1, RPAP2, P2RY2, CSPP1, GLRX3, NIPA1, PRDM10-DT, METTL3, SLC25A44, TRIM14,
PFKFB2, H1-1, CIT, GIN1, MRPL12, POU2F3, THAP3, ETFA, SOX9, CEMIP2, SLC12A5, KCTD10, ARFRP1, CBLC, TASP1, CYB561D2, FBF1, CCDC77, DCXR, RPS19, NR4A2, SRRM3, CWF19L1, CKAP4, PLOD1,
GPATCH4, VAPA, MATK, CACNB4, OLA1, TMEM35A, TCTN1, CLDN4, RGS16, TRIM25, MPPED2, WIPI2, FKTN, PET117, ACSL4, PCNT, FBXL7, PRKAR2B, SCARB2, ATIC, GGCT, ZFYVE1, FBXO38, RCAN3AS, MED18,
MTMR14, CDCA5, SLC6A11, CRTC1, PRR14, TRAPPC2L, CSTF2, PDK3, IER3, CSTB, MAP1B, COPS6, CETN3, CDH24, GNA14, NUBPL, FHL3, UBOX5, TM7SF2, ADAM15, TACR1, KCNA4, SDHB, DISP2, TTC1,
ZMAT2, CENPC, GALNT4, SBDS, ZBTB40, SOX13, MIR1538, MID1IP1, SEPTIN6, CTU1, TMEM41B, CLTCL1, MOGS, SYN2, HPRT1, TRIT1, ZNF620, SMU1, NDUFA7, MON2, ACCS, RPLP1, ZNF28, DNAJC30, FUT9,
TERF2, HSD17B11, UXS1, FKBP1A, DZANK1, IFT140, EVC, KHDRBS3, AMDHD2, BRI3, ARPC3, MARCHF7, STRAP, CLCN4, PRRG4, PADI3, IFRD1, IK, CDKN1C, ORC3, KCNJ6, LIAS, MRM3, KIF3A, ARL2BP,
PITPNA, ATRIP, LNX1, ZNF141, STYK1, PABPC4, ZNF470, NEK10, CAMK1G, DDX60L, RNF39, PLPBP, APH1A, HPCAL4, SLC26A6, AJUBA, PLCXD2, BRF2, KDM2A, THYN1, SRP68, RIDA, AK9, POLR2B, DDX20,
H1-5, TTPA, AREL1, SLC8B1, C1QTNF2, HNRNPR, FABP5P3, STK16, SLC25A23, DFFB, GFPT1, PDIA5, SPICE1, MPHOSPH6, DCAF4, PSMC5, AIMP2, SIAH1, SUSD2, MYO5B, RARS1, PPTC7, SH3RF1, GABARAP, MYH14,
ECHDC3, TRO, VPS39, KLHL25, ARX, NEURL2, ADGRG6, RNF26, PIAS1, CACYBP, GEM, RNASEH1-DT, RBM22, ITPKC, WDR31, KLHL4, CCDC167, ZNF362, PHB2, LGALS3, IFT122, UBTD2, ZNF354B, PPP1CC, RNF25,
TBC1D13, FASTKD2, DNALI1, CANT1, ZFYVE27, ZBED5, PPIB, HELB, TXNRD2, ABHD14A-ACY1, F5, CEP85, DNASE1L2, TTC23L, MIEN1, PLEKHG1, LMNA, ZNF526, NSUN6, PGK1, LOXL1, TTC21B, KIF9-AS1, AGPS, KCNS2,
DNHD1, MIR1181, EPG5, COMMD4, AP3M1, SLC9D1, SLC4A2, FBXL2, ZNF780B, LHFPL4, CCBE1, ATG12, MYCBP2, CPNE4, BIRC5, LRRC40, ZNF587, RBM23, NSG2, JPT2, AURKB, LDLRAP1, LRRTM3, EIF3I, CKLF,
ASAH2B, NUP153, NMT1, HES2, WDR83OS, PALM2AKAP2, SAP18, KCTD12, TAFAZZIN, XBP1, SNRPD3, PRRG2, NSDHL, TRMT5, RTN1, PRR16, PPWD1, LAD1, ATP1A1-AS1, RUFY1, LYSMD1, ZFAND4, LTN1, IMPA2, RIPK4,
SPATA20, C1QL4, APOC1, TTLL7, BPNT1, MLLT3, GPRASP3, OVCA2, ZNF229, DPY30, RAET1K, PSMA8, AXIN1, RCHY1, PRCC, QARS, CYB5B, ROR1, PRORSD1P, RPL26, ZNF493, EYA3, TIMM44, PRPF6, CHST10,
NAGK, MMS22L, BTF3, MRE11, SMAP2, MMAA, GPAT3, MLF1, CCDC116, GUSB, PTPN6, DDX23, ZSWIM4, TUBB2A, CRACR2A, BAIAP2L1, SPC25, THSD1P1, GRM7, CSPG4, CAMK1D, SNRK, ZNF174, MTHFD2L, HOXD13,
NAA38, CABIN1, PARN, IQCH, DPEP3, CCDC12, SDF2, RFC4, NUAK2, SPCS2, LINC00052, VPS33B, PDGFB, CSNK1G3, BUD13, SS18L2, ANKRD54, POLR2J, EIF3H, TAGLN2, CCSER1, NUDT8, ZCCHC9, P4HA2, PDCD5,
SLC25A3, ZNHIT6, ZNF136, DRD5, ITGA5, HSF2, IFITM3, ETS1, PLEKHA8, SRSF10, THOC5, NME1, ASB13, RNASEH2A, RNFT2, IFI30, PPCDC, SEMA4F, ZNF707, PRMT8, UCK1, SLC25A5-AS1, SRSF3, MFNG, ATP8B5P,
EPHA2, FBXO32, SCN8A, ABLIM3, HNRNPC, KIF2A, MPP1, CLCN3, TLNRD1, TAGLN, SAP30L-AS1, UNC93B1, NKAIN1, PML, HSF1, MKNK1, DDX21, PXDNL, PHF13, FOS, CHPF2, PRPF19, RHBG, RNF212, HHIPL1,
EP300, CDK5RAP1, OLIG3, ANKRD63, RPS11, IRAG1-AS1, COPS9, SOX3, TM9SF2, MAST4, MERTK, CNOT6, ZNF572, WFS1, TIPRL, MRPL41, MAD2L1, EFCAB10, INPP5B, MRPL24, ZNF331, FOXO1, XRCC5, CS, WDR55,
ACRBP, TMEM94, ATP5ME, GTF2H3, RNU11, H1-4, SYPL2, ANO8, RAMAC, GON4L, SFRP1, ASB8, SIRT4, MIR4497, ZSWIM2, SPRY1, ABCG4, EFCAB11, CER1, ZNF569, H3C6, NUSAP1, BMS1P4, TMEM161B, DXO,
DPAGT1, SYT14, CALB1, DHX34, SERPINE2, ZCCHC12, FAN1, E2F4, TSTD1, LIN7C, SGIP1, POU4F1, G2E3, TATDN3, ZNF804B, MIR4488, RNF141, LDHD, HNRNPH1, FYTTD1, ZFR2, POLR2C, EFCAB7, TTLL5, RCAN3,
HPCAL1, ZYX, WASHC5, LRRC32, AK4, MRPL11, ZNF580, PIAS3, NPLOC4, TMEM141, NAPA, SPDYA, RPS6KA4, MSH2, TBCCD1, MIS18BP1, PDAP1, CNOT12, RPS29, TMEM131, C1QL2, SERTAD2, ANGPTL4, SPRED2, CPXM1,
RNF8, ABRAXAS2, SPAG8, SLC25A37, RING1, ZNF8, CHST12, WDR89, RRM2, LAPTM4A, UNC80, TWF2, RNF220, NCAPG2, REEP4, ENPP2, LHX1, PTBP1, ESPL1, SUPT5H, ZNF600, ZBED3, NPAS2, SPIN2B, IFI27L1,
PPP1CA, YAE1, NOB1, NAAA, ZNF585B, FGF19, KCTD21, WASHC2C, ZNF674, ATXN3, NFYB, FRMD6-AS1, PGS1, RRAGD, BCL2L12, CCDC120, EXOSC6, FAM13A, HNRNPA3, MRPL46, MRPL58, TIRAP, DSCAM, GORAB, RBAK,
FBXO3, RUBCNL, ZNF671, H1-2, PPP2R1A, PCP4L1, NAA20, ASB3, TMED10, SYK, TIMM10, RPL18A, MYH10, ACAA1, ZMYM1, SSH2, ZNF37BP, BRMS1, TEAD4, AVPI1, HEATR5B, ABHD11, ALG10B, ATP1A3, CA12,
ITGAV, CPSF3, CBX4, ZNF660, ATF2, MAT2A, HES3, TMEM128, AP1S3, LUC7L3, EGFEM1P, LARS2, ZNF486, SNAR-G1, ARC, SHROOM2, TOR1A, TCEA1, ITCH, KIF5A, SF1, ARMC9, SELENOO, ZNF665, RAB40C,
TNFRSF1B, PNPLA3, MTERF2, MRPL20, NCAN, MRPS31, MIR3197, RHBDF2, ARMC1, POMT2, HDAC1, NRBF2, LDHC, ACTR10, MAP7D1, CINP, COPS7B, TPRKB, RAPH1, SRXN1, STX18-AS1, XYLB, RELT, GPSM2, PGPEP1,
MRPL38, DYNC2I1, ADAM19, GNB1, H3C11, COTL1, EXOSC4, PPM1G, VTRNA1-3, FST, CLCF1, PRUNE1, PRPSAP2, TDRKH, GPX4, KIAA0825, ENPP1, TNNT1, MIR22, LPGAT1, HECTD3, RPP40, SAAL1, COMMD7, RNF135,
SLC38A7, SBNO2, TTF1, LCA5, WDR19, NDN, H2AC8, SLU7, ZNF76, HSPB9, TSPAN33, BOLL, RHEBL1, PRDX4, TMEM184B, ADPRS, FAHD2B, PAM16, BAIAP2, XPC, KBTBD6, PTGES, PWWP2A, MRPS25, ACTR1B,
PSMA6, RAB33B, MAP4K3, DTWD2, ATP6AP1, SNTB2, CCDC78, KLHDC3, LGALS3BP, LYSMD4, TLCD2, GBF1, FAM185A, CTNND1, KCNMB4, NOL10, ZNF621, SMOX, TEX19, PHAX, PTPRZ1, REEP2, CPT1C, ABHD17B, MDM4,
C1D, GLB1L, PRCP, HINT2, TSPAN31, TSEN2, RPUSD2, TSR2, IARS1, SLC25A12, FBXW9, TACO1, CSTF3, VPS37C, UPF3B, AURKAIP1, SRPRA, MICOS10, POLR2J4, SCML2, SPATA4, PDLIM3, SASS6, GRB2, ATG2B,
ZC3H3, PCDH19, SNRPB2, EXOSC7, ARL4D, COX11, YKT6, DONSON, SLC20A1, DRG1, SLC25A27, ABCA17P, ALKBH8, OBSL1, IL23A, FECH, GPR50, USP21, SPHK2, CIB1, KCNS1, TUBGCP6, ERCC5, TUBB2B, QTRT1,
PTPRS, TRMT112, FAM86HP, CCDC13, PHTF2, MARCHF6, DLL4, SLC25A20, ENO3, CFAP53, EFCAB14, P3H3, IQCE, RAB25, MMP17, ATP5F1D, POMT1, CAGE1, CNTNAP1, ERCC1, DLX3, PLIN5, DNAJC10, LPAR2, LAMTOR3,
SCAND3, POLB, ZNF502, CD81, DPH1, MPV17L, RBBP9, SEC61G, LAS1L, URM1, PMPCA, MMP2, USP10, MMUT, SSTR2, NOL8, HPS6, ZNF484, IRX4, RABGGTB, E2F2, PCDH7, SLC2A13, H4C9, PDHB,
MAD2L1BP, HSPA4L, POLL, PRDX2, LYPLA2, IBA57, NUDT1, MRPL39, CIAO1, PPARGC1B, ARL15, DHDDS, LRAT, LGR5, TJAP1, PSMA5, RNF216P1, TMEM147, ZNF546, TRAPPC1, PLAAT3, NEMF, SDHAF1, FBXO34, SCARA3,
GLI4, IFT25, PTAFR, NEFH, GALNT6, VRK1, CLSTN2, ZNF285, GFOD1, MT2A, NUP50, GPD1L, MANEAL, SNAR-G2, DNAJC8, OSTM1, MRM2, MNS1, RRS1, RND3, KRABD3, UFSP2, EIF2AK3, POLR1F, FKBP1A-SDCBP2,
PYDC1, SNAPC2, ZBED11, WASHC2A, GIT2, LAMA2, RASGRP1, TOR2A, GABPB1-IT1, GNPAT, E2F6, FNDC1, ZNF35, MAGOH, LRRC34, GALR2, PCDH8, UTP25, UNC5A, SPOCK3, HNRNPUL1, ALX4, COASY, RBM11, DHX37,
SRBD1, PSME4, SRRM4, BNIP3L, YIPF6, HECA, IMP3, EFNB3, GJB5, ZMAT4, ZNF770, H3C12, NUCB2, GNG10, RUVBL1, GLE1, RNF130, CHMP6, SMCHD1, RAD51, ICMT, RSPO2, CDK12, POLR2D, MEF2B,
PLEKHF2, EFNB2, TIPARP, NCOR1, RRN3, SLC39A1, ATP5MK, H3C10, PIN1, NDUFAB1, NRIP3, SMC3, IMPDH2, VCF1, ZNF703, ANKRD27, RABEP1, UNC13B, PTK7, XRCC1, NQO2, LONP1, CRTC2, NIFK, PID1,
TK1, SLC25A53, TMEM39A, TLE3, PAX5, LPAR4, RBL1, NFRKB, SPDYC, SOX10, TRPA1, ZNF582, MED30, ZNF785, PVT1, TNFRSF25, MZT1, PTTG1, PDXDC2P, SDHA, RIOK2, ESS2, ATP2C2, RRM2B, PAPSS2,
TBX20, MIPOL1, S100A4, NDFIP1, GRP, CALCA, ATAD1, TBC1D19, WASHC4, NPTXR, NRN1L, ANAPC13, USP49, MXI1, CDH10, ENO1-AS1, TFAM, NR0B1, BCRP2, CAPN1, ZC3H10, NOL11, CCDC138, ELAC2, VTRNA2-1,
ZNHIT2, TRAF6, AP1M1, PURB, ATP1B2, CC2D1A, FGF13, N4BP3, MYB, EPS8L1, CRY1, RWDD2B, SLC7A8, RPL14, CHPF, PDP2, TRIM13, CCDC8, NT5C, CDK19, NKX2-3, MTMR8, U2AF2, ACSF3, ARSJ,
INA, MIR3928, G6PC3, SPTLC1, ADAMTS4, PPM1E, MAP1LC3B, INTS1, PSMB7, UBA1, ZNF442, CAPNS1, CRTC3, FTL, HTR2C, SKIC3, RNF144A, ATP1A2, TPK1, POLQ, PPP4R3A, RGS7BP, STAG3L4, SAP30BP, ZNF701,
CNTN1, DTNA, PEX11A, NCCRP1, COQ5, RNF123, GAL, NIF3L1, SERINC3, XPNPEP1, TAFA4, B4GALT1, LPIN1, YBX3, NPM2, SNHG8, OCRL, TRAP1, MRPS11, SETD4, CCNT2, ALG12, VASH2, RNF114, NDUFA1,
PCGF1, MARK3, SAR1B, HSBP1, STAG1, ATP5MC2, MIOS, NUDT5, HSDL2, RTCA, MMP19, NSMCE1, CD40, RAX, MPV17, CYLD, IFRD2, METAP2, NPHP1, H3C13, GFOD3P, COX7B, MFGE8, YWHAH, GPN3,
ZNF491, NCKIPSD, TTPAL, SYTL1, GSTA4, ANKRD44, CIP2A, PDS5A, SURF4, CD164, ULBP3, ZNF155, LOXL3, DKC1, STK32A, HES4, SUSD3, EXOSC2, CDX1, HAUS5, METTL23, TNS1, IFIT1, COA3, ART5,
PCDHB5, ASB1, MED27, MIR4651, GCSH, POLR3GL, SIX1, TMEM231, MN1, WFDC3, TMEM102, CYTL1, PRPF18, GHDC, CREBL2, PLXNC1, HIGD2A, RSPH14, GSTM1, NDUFA2, RANBP2, PPP5C, SCFD1, ANKRD50, IQUB,
APOOL, HDDC3, COL8A1, GOLGA1, RAB18, ETV3, PRKACB, UBE2H, ZSCAN16, TOMM22, PGAP3, UBB, PSMC6, NKX2-2, DENND1B, SNRNP27, FSBP, TRIM59, MRPS12, TTC4, LRRC15, PIM3, KIF6, RHBDD2, SBK1,
UBE2D1, GNL3, CCDC180, BRD8, POLDIP2, PIK3CA, HAX1, ZNF551, CHD9, SLC22A17, TRAPPC6B, EXOC7, CCDC6, SZT2, PPARD, ZNF382, MIR4519, GLRA3, KCTD5, NOSIP, CCT6A3P, PTCD3, ZNF25, RASA1, OSBPL6,
DPH3, NLRP14, SLC52A2, ZNF649, TM9SF1, ESCO2, GRM3, SYNJ2, PSMD7, FBXO42, ALDH1B1, ZFP37, CTSH, PPAT, RGS2, AGAP2-AS1, GSTZ1, DIMT1, PRIMPOL, NUFIP1, STAT2, DNM1, CNOT6L, CTU2, MINAR1,
SLC25A5, FKBP3, EPS15, FUCA1, GADL1, CYP2U1, MIR143, SIK3, IFT88, WWP1, DHODH, SLC7A5P2, MIR4469, H4C3, S100A14, NFATC4, SCRN2, SGK3, PPP1R21, PMS2P5, RABEPK, NEMP1, CNNM4, ARL3, EI24,
NLE1, DPM1, SLC35B3, ITGA6, GPR139, ZSWIM1, ADARB2, ZSCAN2, HSD17B7, EIF5B, NIT2, FSTL5, DNAJB2, FAM168B, CLU, GPR37L1, KLF10, RINT1, EDC4, B4GALT7, ZSCAN9, TGS1, CILP2, KLHL26, ZBTB43,
KBTBD8, ATXN7L1, ENPP5, PKHD1L1, YJU2, ZNF222, CALB2, TALDO1, CTAGE1, CHD8, SNURF, POP5, MRAP2, HAS2, RPRD1A, PHOX2A, TIMP2, TMEM106B, PADI2, RPS6KA1, KIAA1586, CADPS, ANOS1, H2AJ, POLR1C,
MIR4453, CES3, FPGT, FIS1, ZNF781, RFX6, GMPPB, WDR70, CDCA2, NFE2, TSGA10IP, AMOTL1, NDUFAF4, HIP1R, LRP10, ARIH2, MYBL1, ACTN2, DMAC2L, ZNF300, TAF2, CKLF-CMTM1, IKZF5, UBA6, ZNF821,
ATP6V0A2, BASP1, MGAT2, ATP6V0A1, ACD, CORO1B, BRD9, STC1, CA5B, FAF1, CEBPG, ZNF433, DENND2C, RTL8B, GANC, MIR4521, DCC, NAA35, APOBEC3C, ZNF43, TEC, AKAP17A, PIGV, FIG4, APPL2,
MMACHC, YIPF3, NELFCD, FREM2, KIF14, TBCD, ANAPC2, MYO5C, TBCEL, RBM4, RRP7BP, COQ9

Experiment (factor, cell type, genome): TBP H1HESC HG19
